Organism: Homo sapiens
Source: Harmonizome dataset GO Biological Process Annotations 2025
Set type: biological process
Association: gene-biological process associations from curated gene annotations
Measurement: association by literature curation

Genes (29):
MYBPH, MYBPC3, ATP2A1, RNF207, CALM3, GJA5, TNNI1, NKX2-5, CALM2, P2RX4, FPGT-TNNI3K, BMP10, RYR2, HCN4, PRKCA, SLC8A3, MYL3, ATP1A2, NANOS1, CALM1, DMD, ANK2, CAV3, TNNT3, C12orf57,
MYL2, SMAD7, GRK2, SCN10A

Set: regulation of striated muscle contraction
Any process that modulates the frequency, rate or extent of striated muscle contraction. (Gene Ontology, GO_0006942)
Link: http://amigo.geneontology.org/amigo/term/GO:0006942
